M2 macrophage:Lung
Homo sapiens, Enrichr library CellMarker Augmented 2021

Set type: marker genes of a cell type
Resource: http://biocc.hrbmu.edu.cn/CellMarker/

Genes (101):
- ACP5 (acid phosphatase 5, tartrate resistant)
- ADAMDEC1 (ADAM like decysin 1)
- ADORA3 (adenosine A3 receptor)
- AIF1 (allograft inflammatory factor 1)
- AOAH (acyloxyacyl hydrolase)
- AQP9 (aquaporin 9)
- C1QA (complement C1q A chain)
- C1QB (complement C1q B chain)
- C1QC (complement C1q C chain)
- C2 (complement C2)
- C3AR1 (complement C3a receptor 1)
- C5AR1 (complement C5a receptor 1)
- CASP1 (caspase 1)
- CCL18 (C-C motif chemokine ligand 18)
- CCL3 (C-C motif chemokine ligand 3)
- CCL4 (C-C motif chemokine ligand 4)
- CCL8 (C-C motif chemokine ligand 8)
- CCR1 (C-C motif chemokine receptor 1)
- CCR5 (C-C motif chemokine receptor 5)
- CD14 (CD14 molecule)
- CD163 (CD163 molecule)
- CD209 (CD209 molecule)
- CD300C (CD300c molecule)
- CD300LF (CD300 molecule like family member f)
- CD4 (CD4 molecule)
- CD68 (CD68 molecule)
- CD84 (CD84 molecule)
- CD86 (CD86 molecule)
- CD93 (CD93 molecule)
- CLEC10A (C-type lectin domain containing 10A)
- CLEC12A (C-type lectin domain family 12 member A)
- CLEC5A (C-type lectin domain containing 5A)
- CLEC7A (C-type lectin domain containing 7A)
- CMKLR1 (chemerin chemokine-like receptor 1)
- CSF1R (colony stimulating factor 1 receptor)
- CSF2RB (colony stimulating factor 2 receptor subunit beta)
- CTSS (cathepsin S)
- CXCL9 (C-X-C motif chemokine ligand 9)
- CYBB (cytochrome b-245 beta chain)
- CYTH4 (cytohesin 4)
- FCER1G (Fc epsilon receptor Ig)
- FCGR2A (Fc gamma receptor IIa)
- FCGR2B (Fc gamma receptor IIb)
- FCGR2C (Fc gamma receptor IIc (gene/pseudogene))
- FCGR3A (Fc gamma receptor IIIa)
- FGD2 (FYVE, RhoGEF and PH domain containing 2)
- FGL2 (fibrinogen like 2)
- FGR (FGR proto-oncogene, Src family tyrosine kinase)
- FOLR2 (folate receptor beta)
- FPR3 (formyl peptide receptor 3)
- GPR34 (G protein-coupled receptor 34)
- HAVCR2 (hepatitis A virus cellular receptor 2)
- HCK (HCK proto-oncogene, Src family tyrosine kinase)
- HK3 (hexokinase 3)
- HLA-DMA (major histocompatibility complex, class II, DM alpha)
- HLA-DPA1 (major histocompatibility complex, class II, DP alpha 1)
- HLA-DPB1 (major histocompatibility complex, class II, DP beta 1)
- HLA-DRA (major histocompatibility complex, class II, DR alpha)
- IGSF6 (immunoglobulin superfamily member 6)
- IL10RA (interleukin 10 receptor subunit alpha)
- IL1RN (interleukin 1 receptor antagonist)
- ITGAM (integrin subunit alpha M)
- ITGAX (integrin subunit alpha X)
- ITGB2 (integrin subunit beta 2)
- LAIR1 (leukocyte associated immunoglobulin like receptor 1)
- LILRB1 (leukocyte immunoglobulin like receptor B1)
- LILRB2 (leukocyte immunoglobulin like receptor B2)
- LILRB4 (leukocyte immunoglobulin like receptor B4)
- LILRB5 (leukocyte immunoglobulin like receptor B5)
- LRRC25 (leucine rich repeat containing 25)
- LY86 (lymphocyte antigen 86)
- LYZ (lysozyme)
- MARCO (macrophage receptor with collagenous structure)
- MNDA (myeloid cell nuclear differentiation antigen)
- MPEG1 (macrophage expressed 1)
- MRC1 (mannose receptor C-type 1)
- MS4A14 (membrane spanning 4-domains A14)
- MS4A4A (membrane spanning 4-domains A4A)
- MS4A6A (membrane spanning 4-domains A6A)
- MS4A7 (membrane spanning 4-domains A7)
- MSR1 (macrophage scavenger receptor 1)
- NCF2 (neutrophil cytosolic factor 2)
- PECAM1 (platelet and endothelial cell adhesion molecule 1)
- PLEK (pleckstrin)
- RNASE6 (ribonuclease A family member 6)
- SIGLEC1 (sialic acid binding Ig like lectin 1)
- SIGLEC7 (sialic acid binding Ig like lectin 7)
- SIGLEC9 (sialic acid binding Ig like lectin 9)
- SLAMF8 (SLAM family member 8)
- SLC7A7 (solute carrier family 7 member 7)
- SPI1 (Spi-1 proto-oncogene)
- STAB1 (stabilin 1)
- TFEC (transcription factor EC)
- TIFAB (TIFA inhibitor)
- TLR2 (toll like receptor 2)
- TLR8 (toll like receptor 8)
- TMEM176A (transmembrane protein 176A)
- TMEM176B (transmembrane protein 176B)
- TYMP (thymidine phosphorylase)
- TYROBP (transmembrane immune signaling adaptor TYROBP)
- VSIG4 (V-set and immunoglobulin domain containing 4)
